Organism: Homo sapiens
Source: Probes & Drugs

Targets (4):
- CAPN1 (calpain 1): biochemical pActivity 4.77
- MAOA (monoamine oxidase A): biochemical pActivity 5.0
- MAOB (monoamine oxidase B): biochemical pActivity 6.42
- PARP1 (poly(ADP-ribose) polymerase 1): biochemical pActivity 5.72

Compound: PD196217
